# negative regulation of megakaryocyte differentiation

Organism: Dictyostelium discoideum
Source: Gene Ontology annotations
Aspect: biological process
Evidence codes: ISS sequence or structural similarity

Any process that stops, prevents, or reduces the frequency, rate or extent of megakaryocyte differentiation.

Genes annotated directly (1):
- prmt1 (protein arginine methyltransferase): involved in, ISS

Identifier: GO:0045653
Synonyms: down regulation of megakaryocyte differentiation; down-regulation of megakaryocyte differentiation; downregulation of megakaryocyte differentiation
Parent terms: is a negative regulation of myeloid cell differentiation; is a regulation of megakaryocyte differentiation
Regulates: negatively regulates megakaryocyte differentiation
